# MYOG (myogenin)

Organism: Homo sapiens
Source: ChEA3 tissue library, circulatory
Content: genes co-expressed with the factor in samples of this tissue

Co-expressed genes (300):
RP11-428J1.2, RPL8P2, RPL21P8, TXNP5, RP11-805L22.2, RP11-1396O13.2, RPL14P3, RBM8B, RP11-701I24.1, RP11-550C4.4, RP11-407P2.1, RP11-267J23.1, DAPL1, EEF1B2P2, RP11-253E3.1, RP11-1099M24.8, RPS23P7, PLA2G4E, RPL31P11, RP11-448G4.2, RPL23AP15, RPL7P45, RPL21P67, RPL9P2, ATP5MGP4,
RP11-134K1.2, RPL21P11, RP13-585F24.1, EEF1B2P6, RPL10P15, RP11-267J23.4, RPL36AP41, RP11-16F15.2, SLFN14, TSGA13, TXNP4, RPS12P23, SEPTIN7P8, TPM3P8, RPL27AP5, NPM1P12, RP11-248J23.5, RPL23AP48, RPL6P30, RPL7P6, TCERG1L, LRRC37A5P, RP11-290O12.1, RPL21P1, PTMAP4,
RP3-522P13.1, HYAL4, IL23R, RPS18P6, RPS8P10, RPL23AP52, RP11-983G14.3, RPL23AP28, AC096664.1, RP11-214N15.5, AMY1B, YWHAZP2, RP11-613M5.2, LRRC37A7P, RP1-22N22.1, RP11-546B8.5, RP11-73B8.1, EIF1P7, RP11-175P13.3, TPM3P4, RP11-467I20.3, RP11-507K13.4, RP11-392P7.1, EEF1B2P7, USP9YP4,
RP11-864G5.1, AC079250.1, GRM4, HSP90AB7P, DPP10, AMY1A, RP11-220D10.1, RPS27AP1, RPL21P111, RPL30P4, ITIH1, NAP1L6P, RPS20P14, ZIM3, HMGB1P10, RPS3AP39, AC105402.2, RPL23AP61, RPL18AP16, CTD-2547L16.3, RP11-215A21.2, RP11-229M1.2, CALM2P3, RPL21P17, XAGE5,
GPR12, RPL17P33, RP11-120B7.1, RP11-669B18.1, MMP13, NPC1L1, CH17-270A2.2, HSP90AA5P, AGBL1, NPM1P50, AC011933.2, RPL12P21, SLC25A5P8, RP11-123M21.2, CTD-2349P21.1, TPT1P9, RPS23P10, RPSAP5, RP11-30K9.1, RP11-296P7.4, ST13P21, RP11-384C12.1, RPL36P16, IARS2P1, RP11-448N11.2,
RPSAP74, PA2G4P1, RPL23AP43, RP1-182O16.1, AC007969.5, ZNF876P, RPS27P29, RPL21P106, NPM1P45, RPL3P1, DNAAF6, RPL36AP40, CTD-2410N18.1, RP11-234A1.1, TPT1P14, RPL7P56, RPL21P110, RPS18P12, RPL3P9, IQCH, MYOZ3, RP11-106M7.4, RP11-254G11.1, AC144530.1, AC008753.3,
RP11-1036F1.1, EEF1GP4, CTD-2017C7.3, RP11-393N4.2, RP11-349N19.2, CTD-3035D6.1, RPL10L, RPL21P71, RP11-941H19.1, RPL7AP26, RP11-129B9.1, RP11-48B14.1, RPS3P6, RPL35P1, RPL15P2, HSP90AA4P, RPL26P37, RP11-333A23.1, RP11-883G10.1, TMCO2, HNRNPKP2, RP11-85G20.1, YWHAZP4, RP11-204C16.4, RP11-163G10.2,
RP11-760D2.7, IGSF1, RP11-573G6.2, RP11-274E7.2, RPL9P25, RPL35P4, RPL3P12, RP11-356M20.2, RPL21P120, CTB-95D12.1, RPL12P25, ST13P19, AC020983.5, RP11-262D11.2, PTMAP2, ATP5MGP3, RP11-204K16.1, CLCN3P1, RPL23AP74, RPL17P43, MSNP1, RPS3AP47, AL360294.1, HNRNPA1P39, RP11-697N18.2,
RP11-390M11.1, RPL7P15, RP11-255H23.2, RP11-477G18.1, APOC4, RPL12P37, RPL5P12, NPM1P37, RPS12P28, RP11-529H20.3, PSMC1P11, CTD-2158P22.4, RPL21P33, ADAD2, RP11-401L13.4, RP1-228H13.1, RPL23AP53, RP11-23E10.4, PSME2P2, RPL5P33, RP11-247I13.3, SEPTIN7P1, AC007229.3, PRMT8, GPX6,
PON1, C16orf82, RP11-83M16.3, RP4-725G10.3, TMPRSS12, RP3-406A7.3, RPL36AP45, KLF17, SLC25A5P4, RPL9P3, RHOQP2, AC009961.2, NANOGNB, SLCO1A2, RPS4XP1, SERPINB5, GNG5B, CFAP299, EIF2S2P2, RP11-77O7.1, CTC-454I21.3, NDE1P2, RPL21P134, RP11-278C7.1, RP11-681N23.1,
RPS10P5, YWHAZP5, RP11-760D2.13, RP11-481K9.4, ST13P5, CTD-2161E19.1, ADAM3A, RP11-382N13.3, DNAH9, EFHB, ANGPT4, RPS15P5, AC108039.1, COX6B2, RPL3P3, AC010468.1, RPS26P13, CLIC1P1, GAPDHP24, RPL13AP23, RP5-878I13.1, ATP5MC2P4, RP11-77G22.2, RP11-627K11.1, ATP5MC2P1,
GYG1P3, LRRC37A11P, RPL7P24, LRRC37A9P, SDAD1P2, NPM1P34, RGPD4, CTD-2073O6.1, RP11-20O24.4, RP11-134K13.2, SMARCE1P5, OSTCP2, ST13P12, RP11-534L20.4, FABP5P2, RP13-15M17.1, DMBX1, RP11-318A15.7, RP11-571F15.3, RP11-597G23.1, MISO1, AF196972.4, HSPD1P2, ST13P11, IGHVII-28-2
